# ZNF598 (zinc finger protein 598, E3 ubiquitin ligase)

Organism: Homo sapiens
Source: ChEA3 tissue library, osteoblast
Content: genes co-expressed with the factor in samples of this tissue

Co-expressed genes (300):
ARHGEF1, STRN4, REXO1, RHOT2, CACTIN, NUP62, CSNK1E, SCAF1, GRK2, CSK, CSNK1G2, DAZAP1, AKT1, NELFB, SYMPK, SLC4A2, PTBP1, CAPN15, MED15, PRR22, CSNK1D, LMF2, ATXN7L3, MAP7D1, SMPD4,
SAFB, UPF1, TLNRD1, CCAR2, SETD1A, SLC52A2, DHX38, TELO2, PPM1F, STK25, SPOUT1, RCE1, TCF3, FBRSL1, EPN1, NCLN, RPS6KA4, REEP4, KHSRP, PPP6R1, PPP1R12C, TBC1D10B, U2AF2, MYBBP1A, SYDE1,
RIC8A, CXXC1, SRRT, GTPBP3, SIRT6, CHERP, FRS3, SLC5A6, RCC2, WDR5, SCRIB, CLUH, ARF1, TAF6, FBXL6, POLRMT, HGS, MBD3, RAVER1, MARK2, TYK2, PHRF1, NDOR1, SLC25A22, E2F4,
TMEM161A, ADAT3, KIFC3, SH3GL1, MAPKAPK2, STARD3, ANAPC2, INO80E, GAS2L1, LRFN4, SLC75A1, ZDHHC18, MAP3K11, DGKZ, DENND4B, IKBKG, SART3, RNPS1, APH1A, ARHGDIA, RANBP3, DNMT1, TSC22D4, DUS1L, GNB2,
SMARCA4, TFE3, PIAS4, PANK4, PYCR2, TRIP6, KLF16, LMNB2, TRIM11, MED22, DHX37, GAK, LYPLA2, GIT1, SMG5, CD2BP2, OGFR, HGH1, CPSF1, BRD9, ESRRA, AGAP3, VARS1, KRI1, ABHD16B,
CCND3, PBX4, TUT1, MAZ, KLHL25, MAP1S, ZNF710, GPSM1, RP11-22B23.1, TMUB1, PPP5C, TRIM28, REPIN1, KLHL17, ZNF696, LRRC14, TRIM65, ZC3H3, BCAR1, ZC3H4, FBRS, CNOT3, DDX51, FLII, PCNX3,
FO538757.1, PUS1, BRPF1, IMPDH1, AMPD2, CTBP1, RAB35, ALKBH4, ZCCHC3, RBM10, HELZ2, TNIP2, DVL1, ZC3H18, NOL6, TRABD, NELFA, IRAK1, WDR4, HIRA, RBM14, UHRF1, MEN1, AP2A1, DHX34,
DNM2, ZNF764, CIZ1, PPAN, TUSC1, GNA11, HIC2, CAD, UNK, PRR12, HNRNPUL1, SLC35A4, TNPO2, RTL10, MFSD12, USF2, ADCK5, MTA1, MGAT1, CBARP, IER2, DNAAF5, CDC42EP4, KLC2, PRRC2A,
DHX16, PLAGL2, TMEM39B, XPO6, EDC4, SLC25A25, GMEB2, NCOR2, GIPC1, TTYH3, SF3A2, ZNF703, MAP3K10, ATAD3A, MYD88, NOC2L, ENTR1, C11orf68, SLC4A11, TRMT1, RABL6, FAM53A, ZNF865, FJX1, EIF4H,
MED24, INTS15, HCFC1, PFN1, RFX1, DUSP7, DDX11, UBL4A, DBN1, TMCO6, HNRNPL, IL4I1, AXIN1, RNF31, TOR2A, RASSF1, DGAT1, PCBP1, CDRT15, WDR24, RUSF1, ACP5, LLGL1, INTS11, AGRN,
HNRNPA0, PRKCSH, DDX23, TRAF7, ATXN2L, CARM1, DPP9, NADK, BRAT1, VPS37C, FBXL19, RP11-234B24.6, SLC19A1, TRAF2, CTB-50L17.10, VAV2, TMEM259, GMPPB, MED25, MAMSTR, DNAJA3, SLC7A6OS, ENTREP3, SLC25A28, EGLN2,
TMEM201, SPINDOC, POM121, ARMC7, TJAP1, IER5, ZBTB17, SAP25, RPL26P3, CLPTM1L, SLC39A1, MIGA2, IGHMBP2, ILF3, ZDHHC8, RASGRF2, TFAP2A, GSK3A, ATP13A1, HOXD13, ERF, CHST14, BAP1, HNRNPAB, SGTA
